Disease: spermatogenic failure 28
Species: Homo sapiens
Database: GenCC gene-disease validity submissions
Identifier: MONDO:0054732

Genes (1):
- FANCM (FA complementation group M): strong (autosomal recessive, Ambry Genetics); strong (autosomal recessive, Labcorp Genetics (formerly Invitae)) PMID:19561169 PMID:28837162; strong (autosomal recessive, PanelApp Australia) PMID:29895858 PMID:30075111
